TG(18:1(11Z)/16:1(9Z)/18:3(9Z,12Z,15Z))
Homo sapiens, Harmonizome dataset HMDB Metabolites of Enzymes

Link: http://www.hmdb.ca/metabolites/HMDB49254
Set type: metabolite
Association: protein-metabolite associations by manual literature curation
Measurement: association by literature curation

Genes (34):
APOC3 APOA1 LIPE CD36 MOGAT3 PNLIPRP2 LIPG SLC27A1 PNLIP DGAT2 CETP APOB CEL MOGAT2 LIPC CPT1A MTTP DGAT1 MGLL CPT2 LPL APOE PNLIPRP1 LIPA APOA5
PLB1 CPT1B PNPLA3 APOA4 CES1 PNPLA4 MOGAT1 P4HB LIPF
